microRNA set: negative regulation by host of viral glycoprotein metabolic process (GO:0044871)
Species: Homo sapiens
Database: miEAA, GO Annotations indirect mature

microRNAs (3):
hsa-miR-9-5p, hsa-miR-21-5p, hsa-miR-224-5p
